Disease: familial episodic pain syndrome 1
Species: Drosophila melanogaster
Database: Alliance of Genome Resources disease annotations
Description: A familial episodic pain syndrome characterized by onset in infancy of episodic debilitating upper body pain triggered by fasting, cold, and physical stress that has material basis in heterozygous mutation in the TRPA1 gene on chromosome 8q13.
Identifier: DOID:0111729
Synonyms: FAMILIAL EPISODIC PAIN SYNDROME WITH PREDOMINANTLY UPPER BODY INVOLVEMENT; FEPS1; TRPA1-RELATED CONDITION
Parent terms: is a autosomal dominant disease; is a familial episodic pain syndrome
Evidence codes: IEA electronic annotation

Associated genes (1):
- TrpA1 (Transient receptor potential cation channel A1): implicated via orthology, IEA based on TRPA1 (Hsa)
